organelle membrane
Drosophila melanogaster, Gene Ontology annotations

A membrane that is one of the two lipid bilayers of an organelle envelope or the outermost membrane of single membrane bound organelle.

Identifier: GO:0031090
Parent terms: is a membrane; part of membrane-bounded organelle
Child terms with annotated genes: endoplasmic reticulum membrane (530); vesicle membrane (239); organelle inner membrane (375); extrinsic component of organelle membrane (13); nuclear membrane (68); mitochondrial membrane (484); Golgi cisterna membrane (19); trans-Golgi network membrane (9); bounding membrane of organelle (659); perinuclear endoplasmic reticulum membrane (1)
Aspect: cellular component
Further genes annotated only to more specific terms: 1539
Evidence codes: IDA direct assay

Genes annotated directly (1):
- PXo (P[[i]]-sensitive XPR1 orthologue): located in, IDA PMID:37138087
